Organism: Homo sapiens
Source: Harmonizome dataset TargetScan Predicted Nonconserved microRNA Targets
Set type: microRNA
Association: target gene-microRNA associations predicted using nonconserved miRNA seed sequences
Measurement: association by computational motif search

Genes (496):
PLPP5, SFRP2, RFX6, CEP78, TAF4B, TMED7, TUBB2B, CISH, MATN3, GLMN, HSPD1, AMMECR1, SPAG6, ATXN3, MMP16, MSR1, MAST4, C5orf47, PLXDC2, BTN2A1, KGD4, CSTF3, INPP4A, AGTPBP1, SNX1,
DNASE1, TUBGCP5, SRD5A2, CTTNBP2, MGST3, ABHD5, SP110, TAS2R20, TMSB4Y, APAF1, ZDHHC2, CEP290, HORMAD1, SPICE1, HYCC1, ENPEP, LYST, CHRNA1, ZNF420, SEC23A, RRP1B, ANAPC10, MRPL30, PPP1CB, RPF1,
NDN, NOSTRIN, BHLHE41, AMER2, PIP4P2, LMNTD1, GGPS1, HSD17B11, BEND6, VPS36, PCDHB13, PCLO, ADAM18, PTPN12, PMPCB, TRIM59, SMIM8, TAF2, EDNRA, CIRSR, INTS6, BHMT2, CALHM4, SNX18, CSPP1,
CENPU, KRT38, EPB41L4A, CYP7A1, CD38, ZNF211, PLPP1, FBXL2, ATP6V1A, IFNA4, CLBA1, SUPT3H, UCK2, LGSN, PRB3, PRUNE2, RPAP2, YAP1, PCK1, CUL4B, ZNF223, IFNA17, IFNA16, KIFBP, EMP2,
DNAJB4, ATOH7, RAB18, FSHR, DPYD, IL7, ITPR1, ZNF705A, PAQR8, CLDN12, SRPK1, CAV2, TBX15, NUF2, EYS, DIRAS3, IQCH, FAM135A, RTKN2, BNIP2, FAT4, EIF2AK2, PIGY, POGLUT3, FCGR2A,
SUMO1, ICE2, LARP1B, PROP1, INA, CDCA4, NFKBIZ, KIDINS220, PLCL1, SERINC3, SRSF11, BEX5, OIP5, DAPP1, SPPL2B, NDUFAF4, ELAVL4, DUT, C4orf33, CYP2J2, KCTD3, PRR23B, STRBP, TEK, DZIP1,
CYBRD1, TBP, RALGPS2, VPS29, IBTK, TNFRSF19, NLRP8, OLFML2A, AIRIM, NDUFV3, TUSC1, ADGRG2, DCTD, AIDA, SLC1A3, NPY2R, MISO1, CBX1, EIF4B, RPL37, RPL10, RGL1, UBE2A, MSX2, CDK4,
UBE2E3, SAMD8, STAU2, TJP1, MORC1, WFDC8, PCDH11Y, AK7, ARF4, USP12, PCDHB16, B4GALT6, LCTL, SLC9A2, GNG12, PEX26, ZFAND4, CLK4, FBXO4, TNPO2, RBMXL1, MINDY2, PCDH11X, ENPP4, C1orf115,
IKZF2, GCFC2, ATF7IP2, SLC44A3, SLC44A1, TENT5D, ZNF17, PDE6C, SHCBP1, SPIDR, HTR1F, SORCS3, SLC30A6, BMP2, TDRD3, CELF2, CER1, NUDT12, ENAM, ZNF566, XRN1, KIAA0586, DPH2, PARP15, IGF1R,
NAP1L1, TCEANC, SMC3, IL1RAP, ANO6, RAB8B, GAPT, IREB2, S100B, SREK1, POLR3G, EBI3, CRYZ, CLEC1A, DNAJB14, USP15, TSPAN6, TUBGCP3, STAM, SMARCAD1, CEP85L, OTUD4, GOLGA6L6, COQ5, ARB2A,
CR2, PRELID3B, STX12, GLT8D2, MRPS30, HMGCLL1, SPDYE3, OBI1, TP63, CLDN22, SEC23B, CDH20, KAT6B, SIGLEC14, UST, FREM1, SLC35A3, ZBTB11, COMMD10, MIEF1, CSTA, GLB1, MPV17L, PLXNC1, LATS2,
B3GNT5, CACYBP, ANGEL1, MAP3K4, LRIG3, RPTN, TMEM229A, PRPF38B, PRICKLE1, CAMSAP2, EHMT1, MCM6, KLHDC8B, ANKS1B, UGT3A1, MAPK9, ZNF879, SRSF12, ELL3, MAGEB3, TRIP13, PPM1K, CYB5B, ZNF385B, CCDC25,
SELENOK, RBMXL2, ENSA, PABIR3, SMUG1, ZC3H6, CUL2, GOLGA6L1, GORAB, KCTD6, UBE4A, THBS1, GEMIN5, NXPH2, ABCG1, ADRB1, ADAMTS6, CATSPERT, KCMF1, GCH1, DNAH5, PAPSS2, SLC49A4, VIT, MRGPRX2,
WDR43, ZNF708, KRT33B, RIOK2, GRM3, SLC71A2, EPB41L5, SKI, TCFL5, MED17, MUC17, TKTL2, CNTLN, C6orf120, FBXW8, MTF2, ARHGAP40, HSD17B4, SRGN, P2RY12, PROS1, EEF1AKMT2, PRKCI, TIA1, TCERG1,
NAA50, IRF2BP2, RBMXL3, KLRG1, HHIP, NPTXR, AFAP1, CHL1, SNAP23, EBNA1BP2, KLF10, DPPA3, STARD3NL, GADD45A, SACK1D, ZBTB8A, PSMA8, SLC25A5, RABGGTB, CEP128, FZD6, NDUFB4, FSHB, TRIM50, PUM2,
CAPRIN1, ATF1, MORC3, TRIM67, PABPC1L, STIM1, ARCN1, AP1S2, PDE4A, CYP4V2, PALLD, ZNF268, CHMP2B, BBS10, IER3IP1, CAV1, PKIA, PDLIM5, ZNF354A, VTI1A, EMC8, HSPA13, MKRN2OS, ZC4H2, KLK9,
BORCS7, SCAMP1, PLA2G12A, ARL15, PNN, NFASC, HCCS, DHX9, HOOK1, OAS2, PLRG1, MFSD8, ZNF92, DPY19L2, RFC5, PRPF4, USP42, ABI2, UGT1A10, TULP4, GPM6B, RSU1, SECISBP2L, LRIF1, CYP20A1,
KAT6A, DPP4, TFAP2C, UGT1A8, SPDYE6, SPDYE5, ERCC1, CCDC146, CDH11, CAP2, UGT1A9, ERLIN2, N4BP1, PLIN2, UGT1A6, KDM5D, UGT1A3, UGT1A1, UGT1A7, UGT1A5, UGT1A4, SPDYE1, ALDH1A2, CTSC, A1CF,
ZNRF2, KCNT1, TDRD6, C4orf46, TTC9C, SLCO4C1, AARS2, GTPBP10, STRIP2, BRK1, CFAP20, ACTR6, DENND1B, RNPS1, CCDC144NL, FBXO3, TUB, PNMA2, SGK3, MRC1, KIF2A, KPNA3, ISG20L2, DEMA1, SUCO,
ARL5B, MAN2A1, CHRDL1, POLH, LANCL3, GNB3, TMEM9B, NADK2, PRPF38A, HNF4G, SACM1L, TYW5, EOGT, C8orf44-SGK3, SH2D4B, ANKMY2, ERP29, LRRC8B, ABCA13, SH3BGRL, HSBP1

Gene set: hsa-miR-548m
Link: http://www.targetscan.org/cgi-bin/targetscan/vert_70/targetscan.cgi?mirg=hsa-miR-548m
